extratemporal epilepsy
Homo sapiens, Harmonizome dataset DISEASES Text-mining Gene-Disease Association Evidence Scores

An epilepsy syndrome that is located_in an area of the brain other than the temporal lobe. (Human Disease Ontology, DOID_2544)

Set type: disease
Association: gene-disease associations from automated text-mining of biomedical literature
Measurement: association by text-mining

Genes (10):
- KHDRBS3 (KH RNA binding domain containing, signal transduction associated 3)
- HIF3A (hypoxia inducible factor 3 subunit alpha)
- CLIP1 (CAP-Gly domain containing linker protein 1)
- MYRF (myelin regulatory factor)
- EXT1 (exostosin glycosyltransferase 1)
- WNT10A (Wnt family member 10A)
- PLP1 (proteolipid protein 1)
- HAS1 (hyaluronan synthase 1)
- SMUG1 (single-strand-selective monofunctional uracil-DNA glycosylase 1)
- HLA-C (major histocompatibility complex, class I, C)
